# REACTOME_FORMATION_OF_THE_EMBRYONIC_STEM_CELL_BAF_ESBAF_COMPLEX

Organism: Mus musculus
Source: MSigDB 2026.2.Mm, Reactome pathways

Formation of the embryonic stem cell BAF (esBAF) complex

Members (18):
Actg1 Actl6a Arid1a Bcl11a Bcl11b Bcl7a Bcl7b Bcl7c Dpf2 Smarca4 Smarcb1 Smarcc1 Smarcc2 Smarcd1 Smarcd2 Smarcd3 Smarce1 Ss18

Exact source: R-MMU-9933946
